Organism: Homo sapiens
Source: Rat Genome Database disease ontology annotations
Evidence codes: IAGP association of genotype and phenotype

Genes annotated directly (2):
- GSR (glutathione-disulfide reductase): IAGP from ClinVar; IAGP from OMIM; IAGP from ClinVar PMID:25741868; 1 more
- ZMIZ1 (zinc finger MIZ-type containing 1): IAGP from ClinVar PMID:25741868

Disease: congenital nonspherocytic hemolytic anemia 10
A congenital nonspherocytic hemolytic anemia that has material basis in homozygous or compound heterozygous mutation in the GSR gene on chromosome 8p21.
Identifier: DOID:0051009
Synonyms: CNSHA10; Hemolytic Anemia due to Deficiency of Glutathione Reductase, in Red Cells; Hemolytic Anemia due to Glutathione Reductase Deficiency
Parent terms: is a congenital nonspherocytic hemolytic anemia
